Transcription factor: REST (RE1 silencing transcription factor)
Species: Homo sapiens
Database: ChEA3 tissue library, osteoblast
Content: genes co-expressed with the factor in samples of this tissue

Co-expressed genes (300):
ZNF292, RLF, RLIM, RO60, ATL3, HAPSTR1, CEP85L, PAFAH1B2, ZNF148, CACUL1, CEP350, BRWD1, VCPIP1, KDM5A, ARFGEF1, RP11-792A8.3, PIAS2, TRIM33, CSNK1A1, GCSAML, ERCC6L2, DENND1B, ZSCAN20, DENND4C, RC3H1,
BIRC6, ZNF451, RSBN1, ANKRD36B, RICTOR, ZNF654, LCOR, LRIG2, BLTP3B, TECRL, LIN7C, ANKRD36, SLC30A7, UBR5, FOXP1, RAPGEF6, USP9X, RP11-484L7.2, GDAP2, FRYL, ZNF782, MIB1, TAOK1, AKAP9, ZNF264,
INTS6, ZBED6, AC000367.1, RIMKLBP2, UBE3A, USP15, TENT2, ALMS1, FRS2, ZMYM4, UHRF2P1, APPL1, TIGD1, SLC39A9, RP11-274B21.1, ZNF652, BLID, KLHL11, PSMD10P1, ZBTB41, ANKRD36C, KDM4C, DYNAP, CHMP1B2P, NBAS,
NRIP1, TRPS1, AC092881.1, RNF169, CYP46A1, RUFY2, ZNF805, SBNO1, DDX18P1, DMXL1, MED13, USP34, MYO9A, RP11-157K17.5, SP3, PUS7L, SLC4A7, DDX6, ERBIN, CHD9, ZNF484, ZNF407, KIAA0825, RAP2A, RP11-1264N5.1,
MALT1, VNN3P, ANGEL2, ARID2, RP11-453N18.1, RP11-317B17.4, RP11-454F8.2, AC016549.1, DDHD1, SPATA31G1, RP11-646I6.3, ARIH1, RALGAPA1P1, SHOC1, BNIP2, ZDHHC20, TOR1AIP2, ADGB, CLEC4E, CAND1, RPS20P20, APLF, DENND4A, GPATCH2, PTEN,
TTC34, CTD-2375G15.1, PTPN14, SMG1P3, CLDN20, BMS1P2, KMT2C, ZNF772, INO80D, ATG2B, RPS4XP5, MGA, GAPVD1, RPL18P10, RANBP2, CFL1P1, XRN1, CSNK1G3, TDRD3, MSH3, CCDC7, TMEM33, ZYG11B, HLA-DPB2, MS4A6A,
RBM15, LINS1, CEP192, LIFR, TBC1D23, RP11-81B10.2, RTL1, ADAMTS6, LRBA, TET2, ASAH2B, CEP295, RPL36AP48, GGNBP1, SENP5, ZMYM2, BNIP3P42, HNRNPRP1, TBCAP2, PPP6R3, POU5F2, ANKRD20A19P, SMAD5, HIPK3, SPATA1,
RP11-274J7.3, PCDHGB9P, APPBP2, DELEC1, SHPRH, ARK2N, AC159540.14, ZNF644, BLTP1, HECTD1, CFL1P3, ZNF587B, SCAMP1, TNKS, LNPEP, FAM204CP, ARL5A, FBXO28, TRIP12, PAPOLG, ZNF717, NDUFA9P1, VMA21, RP11-5N19.3, SNX13,
POU5F1P5, APOBEC4, ZNF490, GPR22, PPP3CA, MARK2P8, OR7E13P, AP004289.2, ARHGAP12, CCDC171, BSPRY, RP11-680L20.1, SATB2, MAPK9, ANGPTL3, ZNF426, EPC1, COX6CP14, POU2F1, B3GAT1, AC019070.1, TAS2R30, RBMS3, ZNF442, PRR13P1,
POMK, TMEM161B, RP11-393I2.2, TATDN1P1, RP11-108A14.2, KCNIP4, RPS16P5, KCNJ13, TLK2, RP1-261D10.1, SMG1P1, RP1-168P16.3, CTB-20D2.1, LHFPL5, PPP1R2, SETX, GPR137C, MRPL37P1, ZNF800, DMXL2, RP11-16E23.4, ZBTB20, DPY19L1P1, TCP11L2, AP000769.1,
PRDX2P3, UBE4A, ZNF91, ZNF460, FBXL20, RP11-124L9.1, RP11-272L13.4, RP11-174F8.1, SUMO2P14, TNRC6B, LINGO3, HSPE1P26, CHIC1, DUTP7, USF3, ZFP30, PHF3, RBM12, CPN2, RP11-631M6.3, TMED8, RP11-176H8.1, SNX2P2, ZMYM1, TMX2P1,
N4BP2, ILF2P1, BACH1, AC004076.9, RPL36AP41, HLA-Z, RP11-410C4.2, RP4-777G9.1, WASHC4, SNRPGP18, ZNF708, OFD1P17, OR7E2P, TAS2R31, NOTCH2NLA, ELOBP4, CHCHD4P5, ZNF638, RP3-509L4.3, MTND2P2, HSBP1P1, HERC1, OMG, CATSPERT, SNX30
